Organism: Homo sapiens
Source: miEAA, miRTarBase mature

microRNAs (51):
- hsa-miR-8079
- hsa-miR-26b-5p
- hsa-miR-1307-3p
- hsa-miR-129-5p
- hsa-miR-6514-5p
- hsa-miR-564
- hsa-miR-1289
- hsa-miR-500b-3p
- hsa-miR-6088
- hsa-miR-4708-5p
- hsa-miR-640
- hsa-miR-127-5p
- hsa-miR-8082
- hsa-miR-5197-5p
- hsa-miR-301b-3p
- hsa-miR-4430
- hsa-miR-4309
- hsa-miR-4749-3p
- hsa-miR-4790-5p
- hsa-miR-4539
- hsa-miR-4315
- hsa-miR-4295
- hsa-miR-3666
- hsa-miR-3928-5p
- hsa-miR-143-3p
- hsa-miR-183-5p
- hsa-miR-150-5p
- hsa-miR-4294
- hsa-miR-4770
- hsa-miR-3652
- hsa-miR-4638-5p
- hsa-miR-130a-3p
- hsa-miR-301a-3p
- hsa-miR-122-5p
- hsa-miR-5579-3p
- hsa-miR-150-3p
- hsa-miR-3135b
- hsa-miR-6879-3p
- hsa-miR-4635
- hsa-miR-1245a
- hsa-miR-106a-3p
- hsa-miR-6806-3p
- hsa-miR-3198
- hsa-miR-454-3p
- hsa-miR-130b-3p
- hsa-miR-4534
- hsa-miR-518a-3p
- hsa-miR-504-3p
- hsa-miR-7843-3p
- hsa-miR-8055
- hsa-miR-3124-3p

microRNA set: CCR6
